Organism: Homo sapiens
Source: miEAA, NPInter precursor

microRNAs (1):
hsa-mir-30c-1

microRNA set: KLHL42
